Parathyroid hyperplasia
Homo sapiens, Enrichr library DisGeNET

Set type: genes associated with a disease
Resource: https://www.disgenet.org

Genes (18):
ADAM17 CCND1 CDKN1A CDKN1B CDKN2B CDKN2C CEBPB CHGA EGF EGFR LEP MEN1 PTH PTHLH RET TGFA TSC1 VDR
